Organism: Homo sapiens
Source: Harmonizome dataset HMDB Metabolites of Enzymes
Set type: metabolite
Association: protein-metabolite associations by manual literature curation
Measurement: association by literature curation

Genes (34):
PNLIPRP1, PNPLA4, APOA5, PNLIPRP2, P4HB, PLB1, LIPC, APOA1, LIPE, LIPA, DGAT1, CPT1A, PNPLA3, PNLIP, SLC27A1, CD36, APOB, CPT1B, CES1, APOA4, APOC3, LIPG, CEL, LPL, MOGAT3,
CETP, LIPF, MOGAT2, APOE, MOGAT1, MGLL, CPT2, DGAT2, MTTP

Gene list: TG(20:4(8Z,11Z,14Z,17Z)/18:4(6Z,9Z,12Z,15Z)/o-18:0)
Link: http://www.hmdb.ca/metabolites/HMDB55660
